Gene list: proteinase
Organism: Homo sapiens
Source: Harmonizome dataset GeneRIF Biological Term Annotations
Set type: biological term
Association: gene-biological term associations from literature-supported statements describing functions of genes
Measurement: association by literature curation
Catalysis of the hydrolysis of internal, alpha-peptide bonds in a polypeptide chain. (Gene Ontology, GO_0004175)

Genes (80):
- CD14 (CD14 molecule)
- PCOLCE (procollagen C-endopeptidase enhancer)
- PLAU (plasminogen activator, urokinase)
- F2R (coagulation factor II thrombin receptor)
- MPO (myeloperoxidase)
- DEFA5 (defensin alpha 5)
- S1PR1 (sphingosine-1-phosphate receptor 1)
- CTSG (cathepsin G)
- ACAN (aggrecan)
- CDH1 (cadherin 1)
- CASP3 (caspase 3)
- PIP (prolactin induced protein)
- PI3 (peptidase inhibitor 3)
- CD44 (CD44 molecule (IN blood group))
- MMP14 (matrix metallopeptidase 14)
- SERPINA3 (serpin family A member 3)
- SERPINB9 (serpin family B member 9)
- SERPINA1 (serpin family A member 1)
- EIF4G1 (eukaryotic translation initiation factor 4 gamma 1)
- F2RL1 (F2R like trypsin receptor 1)
- PAK2 (p21 (RAC1) activated kinase 2)
- PRTN3 (proteinase 3)
- SERPINB13 (serpin family B member 13)
- S100A8 (S100 calcium binding protein A8)
- TGFBR3 (transforming growth factor beta receptor 3)
- CST6 (cystatin E/M)
- CALR (calreticulin)
- GZMM (granzyme M)
- TMPRSS11E (transmembrane serine protease 11E)
- A2M (alpha-2-macroglobulin)
- CRYAA (crystallin alpha A)
- PTK7 (protein tyrosine kinase 7 (inactive))
- IL32 (interleukin 32)
- ELANE (elastase, neutrophil expressed)
- PSEN1 (presenilin 1)
- PTBP1 (polypyrimidine tract binding protein 1)
- ERBB4 (erb-b2 receptor tyrosine kinase 4)
- TMPRSS6 (transmembrane serine protease 6)
- PCBP2 (poly(rC) binding protein 2)
- ANXA1 (annexin A1)
- CXCL8 (C-X-C motif chemokine ligand 8)
- PRSS1 (serine protease 1)
- CRYBA1 (crystallin beta A1)
- CAPN2 (calpain 2)
- TNF (tumor necrosis factor)
- SPINK5 (serine peptidase inhibitor Kazal type 5)
- PITRM1 (pitrilysin metallopeptidase 1)
- PABPC1 (poly(A) binding protein cytoplasmic 1)
- IL18 (interleukin 18)
- CRTAC1 (cartilage acidic protein 1)
- SERPINB4 (serpin family B member 4)
- LYZ (lysozyme)
- MMP9 (matrix metallopeptidase 9)
- KLF5 (KLF transcription factor 5)
- LCN1 (lipocalin 1)
- S100A9 (S100 calcium binding protein A9)
- CTSK (cathepsin K)
- F2 (coagulation factor II, thrombin)
- SERPINI1 (serpin family I member 1)
- FN1 (fibronectin 1)
- CST3 (cystatin C)
- MAPK1 (mitogen-activated protein kinase 1)
- NFE2L2 (NFE2 like bZIP transcription factor 2)
- MMP12 (matrix metallopeptidase 12)
- SLPI (secretory leukocyte peptidase inhibitor)
- SPINK7 (serine peptidase inhibitor Kazal type 7)
- ITGB2 (integrin subunit beta 2)
- MUC5AC (mucin 5AC, oligomeric mucus/gel-forming)
- ITGAM (integrin subunit alpha M)
- ADAMTS13 (ADAM metallopeptidase with thrombospondin type 1 motif 13)
- WT1 (WT1 transcription factor)
- PLCG1 (phospholipase C gamma 1)
- GZMB (granzyme B)
- TIMP1 (TIMP metallopeptidase inhibitor 1)
- CD177 (CD177 molecule)
- PRNP (prion protein (Kanno blood group))
- KLK3 (kallikrein related peptidase 3)
- RHOA (ras homolog family member A)
- LTF (lactotransferrin)
- F10 (coagulation factor X)
